Frontal bossing (part 1 of 2)
Homo sapiens, Human Phenotype Ontology gene annotations

Bilateral bulging of the lateral frontal bone prominences with relative sparing of the midline.

Identifier: HP:0002007
Synonyms: Frontal protuberance; Skull bossing
Parent terms: is a Abnormal forehead morphology; is a Abnormal shape of the frontal region

Genes with this phenotype in their diseases (456):
- DPYSL5: 3C syndrome (ORPHA:7, very frequent)
- IFT52: Cranioectodermal dysplasia (ORPHA:1515, very frequent)
- KPTN: macrocephaly-developmental delay syndrome (OMIM:615637, 9/9); Macrocephaly-developmental delay syndrome (ORPHA:397612, frequent)
- HECTD4: neurodevelopmental disorder with seizures, spasticity, and complete or partial agenesis of the corpus callosum (OMIM:620250, 2/7)
- BUB1: Mosaic variegated aneuploidy syndrome (ORPHA:1052, occasional)
- MADD: neurodevelopmental disorder with dysmorphic facies, impaired speech, and hypotonia (OMIM:619005, 1/9)
- CREBBP: Rubinstein-Taybi syndrome due to CREBBP mutations (OMIM:180849)
- ZIC4: Isolated Dandy-Walker malformation (ORPHA:217, frequent)
- INTS1: neurodevelopmental disorder with cataracts, poor growth, and dysmorphic facies (OMIM:618571, 5/8)
- SEC24D: Cole-Carpenter syndrome 2 (OMIM:616294, 6/6); Cole-Carpenter syndrome (ORPHA:2050, very frequent)
- ERI1: spondyloepimetaphyseal dysplasia, Guo-Campeau type (OMIM:620663, 1/1)
- CHD3: Snijders Blok-Campeau syndrome (OMIM:618205, 28/33)
- BUB1B: Mosaic variegated aneuploidy syndrome (ORPHA:1052, occasional)
- RNU5B-1: neurodevelopmental disorder with seizures and joint laxity (OMIM:621302, 1/1)
- KDM1A (lysine demethylase 1A): palatal anomalies-widely spaced teeth-facial dysmorphism-developmental delay syndrome (OMIM:616728)
- CWC27 (CWC27 spliceosome associated cyclophilin): metaphyseal chondrodysplasia-retinitis pigmentosa syndrome (OMIM:250410, 8/10); Brachydactyly-short stature-retinitis pigmentosa syndrome (ORPHA:166035, occasional)
- RNU12: craniosynostosis-anal anomalies-porokeratosis syndrome (OMIM:603116); Craniosynostosis-anal anomalies-porokeratosis syndrome (ORPHA:85199, very frequent)
- PSMD12: Stankiewicz-Isidor syndrome (OMIM:617516, 1/1)
- FMR1: Fragile X syndrome (ORPHA:908, frequent)
- DICER1: global developmental delay - lung cysts - overgrowth - Wilms tumor syndrome (OMIM:618272, 2/2)
- CTNNB1: Osteopathia striata-cranial sclerosis syndrome (ORPHA:2780, frequent)
- TBCE: hypoparathyroidism-retardation-dysmorphism syndrome (OMIM:241410)
- IFT80: Short rib-polydactyly syndrome, Verma-Naumoff type (ORPHA:93271, frequent)
- FRYL: Pan-Chung-Bellen syndrome (OMIM:621049, 2/14)
- IDUA: Hurler syndrome (OMIM:607014, 1/1); Hurler syndrome (ORPHA:93473, very frequent)
- IFT43: Cranioectodermal dysplasia (ORPHA:1515, very frequent); cranioectodermal dysplasia 3 (OMIM:614099, 1/2)
- ZRSR2: orofaciodigital syndrome 21 (OMIM:301132, 1/6)
- DHCR24: desmosterolosis (OMIM:602398, 1/9); Desmosterolosis (ORPHA:35107, occasional)
- TBCB: neurodevelopmental disorder with behavioral abnormalities and childhood-onset spastic paraplegia (OMIM:621382, 1/8)
- KDM6B: neurodevelopmental disorder with coarse facies and mild distal skeletal abnormalities (OMIM:618505, 2/2)
- NTNG2: neurodevelopmental disorder with behavioral abnormalities, absent speech, and hypotonia (OMIM:618718, 2/16)
- MED12: FG syndrome 1 (OMIM:305450); intellectual developmental disorder, X-linked, syndromic, Lujan-Fryns type (OMIM:309520)
- JARID2: developmental delay with variable intellectual disability and dysmorphic facies (OMIM:620098, 2/16)
- YWHAE: 17p13.3 microduplication syndrome (ORPHA:217385, very frequent)
- GJA1: oculodentodigital dysplasia, autosomal recessive (OMIM:257850)
- DVL3: Autosomal dominant Robinow syndrome (ORPHA:3107, frequent); autosomal dominant Robinow syndrome 3 (OMIM:616894, 2/4)
- IPO8: VISS syndrome (OMIM:619472, 9/19)
- COL11A1: fibrochondrogenesis 1 (OMIM:228520); Autosomal dominant myopia-midfacial retrusion-sensorineural hearing loss-rhizomelic dysplasia syndrome (ORPHA:440354, frequent); Marshall syndrome (ORPHA:560, occasional)
- SOST: Craniodiaphyseal dysplasia (ORPHA:1513, very frequent); sclerosteosis 1 (OMIM:269500, 1/1)
- PRIM1: primordial dwarfism-immunodeficiency-lipodystrophy syndrome (OMIM:620005, 2/5)
- ATIC: AICA-ribosiduria (OMIM:608688)
- D2HGDH: D-2-hydroxyglutaric aciduria 1 (OMIM:600721)
- WDR19 (WD repeat domain 19): Cranioectodermal dysplasia (ORPHA:1515, very frequent); cranioectodermal dysplasia 4 (OMIM:614378, 1/2)
- RFWD3: Fanconi anemia (ORPHA:84, occasional)
- ATP6V1B2: DOORS syndrome (ORPHA:79500, occasional)
- NRAS: Linear nevus sebaceus syndrome (ORPHA:2612, very frequent)
- ALX4: Frontonasal dysplasia-alopecia-genital anomalies syndrome (ORPHA:228390, frequent); Non-syndromic sagittal craniosynostosis (ORPHA:35093, occasional)
- B9D2: Meckel syndrome, type 10 (OMIM:614175)
- CHD6: Hallermann-Streiff syndrome (ORPHA:2108, very frequent)
- EMC10: neurodevelopmental disorder with dysmorphic facies and variable seizures (OMIM:619264, 1/2)
- HYAL2: Muggenthaler-Chowdhury-Chioza syndrome (OMIM:621063, 4/12)
- GABRD: 1p36 deletion syndrome (ORPHA:1606, occasional)
- RTL1: Kagami-Ogata syndrome due to paternal uniparental disomy of chromosome 14 (ORPHA:96334, occasional)
- APC (APC regulator of Wnt signaling pathway): Cenani-Lenz syndrome (ORPHA:3258, very frequent)
- MMP2: multicentric osteolysis, nodulosis, and arthropathy (OMIM:259600)
- AGO2: Lessel-Kreienkamp syndrome (OMIM:619149, 9/21)
- PRKAR1A: Acrodysostosis (ORPHA:950, frequent)
- DEPDC5: developmental and epileptic encephalopathy 111 (OMIM:620504, 6/7)
- BRCA2: Fanconi anemia (ORPHA:84, occasional)
- COX5A (cytochrome c oxidase subunit 5A): mitochondrial complex IV deficiency, nuclear type 20 (OMIM:619064, 1/2)
- PAK1: intellectual developmental disorder with macrocephaly, seizures, and speech delay (OMIM:618158, 2/2)
- ITPR3: immunodeficiency 133 (OMIM:621254, 1/1)
- HBA1: Alpha-thalassemia-intellectual disability syndrome linked to chromosome 16 (ORPHA:98791, occasional)
- BRIP1: Fanconi anemia (ORPHA:84, occasional)
- CYP2R1: vitamin D hydroxylation-deficient rickets, type 1B (OMIM:600081); Hypocalcemic vitamin D-dependent rickets (ORPHA:289157, frequent)
- FGD1: Aarskog-Scott syndrome, X-linked (OMIM:305400, 4/11)
- EP300: Rubinstein-Taybi syndrome due to CREBBP mutations (OMIM:180849)
- B9D1: Joubert syndrome 27 (OMIM:617120, 1/2)
- GLI3: Greig cephalopolysyndactyly syndrome (ORPHA:380, frequent); Greig cephalopolysyndactyly syndrome (OMIM:175700)
- FZD2: Autosomal dominant Robinow syndrome (ORPHA:3107, frequent); autosomal dominant omodysplasia (OMIM:164745); Autosomal dominant omodysplasia (ORPHA:93328, frequent)
- FLI1: Jacobsen syndrome (ORPHA:2308, frequent)
- HMOX1 (heme oxygenase 1): Heme oxygenase-1 deficiency (ORPHA:562509, occasional)
- MAU2: Cornelia de Lange syndrome 7 (OMIM:621570, 2/18)
- POLD3 (DNA polymerase delta 3, accessory subunit): immunodeficiency 122 (OMIM:620869, 1/2)
- HERC1: macrocephaly, dysmorphic facies, and psychomotor retardation (OMIM:617011, 2/2)
- FANCF: Fanconi anemia (ORPHA:84, occasional)
- RAD51C: Fanconi anemia (ORPHA:84, occasional)
- MTOR: Macrocephaly-intellectual disability-neurodevelopmental disorder-small thorax syndrome (ORPHA:457485, frequent); macrocephaly-intellectual disability-neurodevelopmental disorder-small thorax syndrome (OMIM:616638)
- SOX9: campomelic dysplasia (OMIM:114290, 1/5)
- EPB41: Hereditary elliptocytosis (ORPHA:288, very rare)
- KRAS: Linear nevus sebaceus syndrome (ORPHA:2612, very frequent); Cardiofaciocutaneous syndrome (ORPHA:1340, frequent); Noonan syndrome 3 (OMIM:609942, 1/2)
- BICRA: Coffin-Siris syndrome 12 (OMIM:619325, 4/12)
- DYNC2I1: Short rib-polydactyly syndrome, Verma-Naumoff type (ORPHA:93271, frequent)
- RAD51: Fanconi anemia (ORPHA:84, occasional)
- HOXD13: Brachydactyly type E (ORPHA:93387, occasional)
- KMT2B: intellectual developmental disorder, autosomal dominant 68 (OMIM:619934, 1/9)
- KCNJ1: Bartter disease type 2 (OMIM:241200)
- KATNIP: Joubert syndrome 26 (OMIM:616784)
- YWHAZ: Popov-Chang syndrome (OMIM:618428, 1/1)
- CEP57: Mosaic variegated aneuploidy syndrome (ORPHA:1052, occasional); mosaic variegated aneuploidy syndrome 2 (OMIM:614114, 1/1)
- FUCA1: fucosidosis (OMIM:230000)
- OFD1 (OFD1 centriole and centriolar satellite protein): Joubert syndrome 10 (OMIM:300804); orofaciodigital syndrome I (OMIM:311200); Orofaciodigital syndrome type 1 (ORPHA:2750, very frequent); 1 more
- RUNX2: cleidocranial dysplasia 1 (OMIM:119600, 1/1); Cleidocranial dysplasia (ORPHA:1452, very frequent)
- SNX10: autosomal recessive osteopetrosis 8 (OMIM:615085)
- HBB: Beta-thalassemia major (ORPHA:231214, occasional); Unstable beta globin chain variant disease (ORPHA:231226, very rare)
- NCAPG2: Khan-Khan-Katsanis syndrome (OMIM:618460, 1/2)
- ALPL (alkaline phosphatase, biomineralization associated): childhood hypophosphatasia (OMIM:241510)
- SPTA1: Hereditary elliptocytosis (ORPHA:288, very rare)
- INPP4A: neurodevelopmental disorder with growth impairment, quadriparesis, and poor or absent speech (OMIM:621354, 1/1)
- MOCS2: sulfite oxidase deficiency due to molybdenum cofactor deficiency type B1 (OMIM:252160)
- MAN2B1 (mannosidase alpha class 2B member 1): alpha-mannosidosis (OMIM:248500)
- XRCC2: Fanconi anemia (ORPHA:84, occasional)
- CRTAP: Cole-Carpenter syndrome (ORPHA:2050, very frequent)
- TCOF1: Treacher-Collins syndrome (ORPHA:861, frequent)
- STAG2: Mullegama-Klein-Martinez syndrome (OMIM:301022)
- SCNM1: orofaciodigital syndrome 19 (OMIM:620107, 1/4)
- GeneID:105259599: Silver-Russell Syndrome 1 (OMIM:180860)
- TRIO: intellectual developmental disorder, autosomal dominant 63, with macrocephaly (OMIM:618825, 5/7)
- COL1A1: osteogenesis imperfecta type 3 (OMIM:259420); Arthrochalasia Ehlers-Danlos syndrome (ORPHA:1899, frequent)
- ITPR1: spinocerebellar ataxia type 29 (OMIM:117360, 3/3)
- KIDINS220: spastic paraplegia, intellectual disability, nystagmus, and obesity (OMIM:617296, 1/3)
- AP1G1: Usmani-Riazuddin syndrome, autosomal dominant (OMIM:619467, 1/7)
- PEX7: rhizomelic chondrodysplasia punctata type 1 (OMIM:215100)
- HSPG2: 1p36 deletion syndrome (ORPHA:1606, occasional)
- CCDC8: 3M syndrome (ORPHA:2616, very frequent); 3M syndrome 3 (OMIM:614205, 5/6)
- CLCN7 (Cl-/H+ antiporter 7): Albers-Schönberg osteopetrosis (ORPHA:53, very frequent)
- OBSL1: 3M syndrome (ORPHA:2616, very frequent); 3M syndrome 2 (OMIM:612921, 8/8)
- BGN: Meester-Loeys syndrome (OMIM:300989, 5/7)
- PLAG1: Silver-Russell syndrome due to a point mutation (ORPHA:397590, occasional)
- PDE6D: Orofaciodigital syndrome type 6 (ORPHA:2754, frequent)
- CACNA1C: neurodevelopmental disorder with hypotonia, language delay, and skeletal defects with or without seizures (OMIM:620029, 1/1)
- HDAC6: X-linked dominant chondrodysplasia, Chassaing-Lacombe type (OMIM:300863); X-linked dominant chondrodysplasia, Chassaing-Lacombe type (ORPHA:163966, very frequent)
- PIGN: multiple congenital anomalies-hypotonia-seizures syndrome 1 (OMIM:614080)
- HMGA2: 12q14 microdeletion syndrome (ORPHA:94063, occasional); Silver-Russell syndrome due to a point mutation (ORPHA:397590, occasional)
- CCDC22: 3C syndrome (ORPHA:7, very frequent)
- DNA2 (DNA replication helicase/nuclease 2): Rothmund-Thomson syndrome type 4 (OMIM:620819, 7/7)
- KNSTRN: Combined immunodeficiency with facio-oculo-skeletal anomalies (ORPHA:221139, occasional)
- CTSK (cathepsin K): pycnodysostosis (OMIM:265800); Pycnodysostosis (ORPHA:763, very frequent)
- MSL2: Karayol-Borroto-Haghshenas neurodevelopmental syndrome (OMIM:620985, 1/6)
- ZNF148: global developmental delay, absent or hypoplastic corpus callosum, and dysmorphic facies (OMIM:617260, 2/4)
- GPC6: autosomal recessive omodysplasia (OMIM:258315); Autosomal recessive omodysplasia (ORPHA:93329, very frequent)
- ACOX1: peroxisomal acyl-CoA oxidase deficiency (OMIM:264470)
- PTBP1: STAD syndrome (OMIM:621495, 4/26)
- GYPC: Hereditary elliptocytosis (ORPHA:288, very rare)
- FGFR3: hypochondroplasia (OMIM:146000); Thanatophoric dysplasia type 1 (ORPHA:1860, frequent); severe achondroplasia-developmental delay-acanthosis nigricans syndrome (OMIM:616482, 1/4); 6 more
- SMARCD1: Coffin-Siris syndrome 11 (OMIM:618779, 1/5)
- CRIPT: Rothmund-Thomson syndrome type 3 (OMIM:615789, 2/2)
- GNE: sialuria (OMIM:269921)
- MTX2: mandibuloacral dysplasia progeroid syndrome (OMIM:619127, 1/7)
- COX4I1: mitochondrial complex IV deficiency, nuclear type 16 (OMIM:619060, 1/1)
- NONO: intellectual developmental disorder, X-linked, syndromic 34 (OMIM:300967, 2/3); Macrocephaly-intellectual disability-left ventricular non compaction syndrome (ORPHA:466791, occasional)
- ZNF469: Brittle cornea syndrome (ORPHA:90354, occasional)
- NLRP3: CINCA syndrome (OMIM:607115, 12/13); CINCA syndrome (ORPHA:1451, frequent)
- CUX1 (cut like homeobox 1): global developmental delay with or without impaired intellectual development (OMIM:618330, 2/9)
- VDR: Hypocalcemic vitamin D-resistant rickets (ORPHA:93160, occasional); vitamin D-dependent rickets, type 2A (OMIM:277440, 1/1)
- SETBP1: intellectual developmental disorder, autosomal dominant 29 (OMIM:616078, 1/6); Schinzel-Giedion syndrome (ORPHA:798, very frequent)
- DLK1: Kagami-Ogata syndrome due to paternal uniparental disomy of chromosome 14 (ORPHA:96334, occasional)
- CHST3: Larsen-like syndrome, B3GAT3 type (OMIM:245600, 6/16)
- CTNS: nephropathic cystinosis (OMIM:219800)
- ABL1: congenital heart defects and skeletal malformations syndrome (OMIM:617602, 2/6)
- MBTPS2: Ichthyosis follicularis-alopecia-photophobia syndrome (ORPHA:2273, occasional)
- FANCM: Fanconi anemia (ORPHA:84, occasional)
- SLC34A3: hereditary hypophosphatemic rickets with hypercalciuria (OMIM:241530)
- EFNB1: Craniofrontonasal dysplasia (ORPHA:1520, very frequent); craniofrontonasal syndrome (OMIM:304110)
- PLA2G6: neurodegeneration with brain iron accumulation 2A (OMIM:256600)
- HBA2: Alpha-thalassemia-intellectual disability syndrome linked to chromosome 16 (ORPHA:98791, occasional)
- FGFR2: Apert syndrome (OMIM:101200, 2/2); Crouzon syndrome (OMIM:123500); Crouzon syndrome (ORPHA:207, very frequent); 3 more
- INPPL1: opsismodysplasia (OMIM:258480); Opsismodysplasia (ORPHA:2746, very frequent)
- ZEB2: Mowat-Wilson syndrome due to a ZEB2 point mutation (ORPHA:261552, occasional)
- FANCI: Fanconi anemia (ORPHA:84, occasional)
- COG4: Microcephalic osteodysplastic dysplasia, Saul-Wilson type (ORPHA:85172, very frequent)
- LRP4: Cenani-Lenz syndrome (ORPHA:3258, very frequent); sclerosteosis 2 (OMIM:614305)
- LIFR: Stüve-Wiedemann syndrome 1 (OMIM:601559, 2/6)
- MAP2K2: Cardiofaciocutaneous syndrome (ORPHA:1340, frequent)
- BRAF (B-Raf proto-oncogene, serine/threonine kinase): Cardiofaciocutaneous syndrome (ORPHA:1340, frequent)
- ORC1: Meier-Gorlin syndrome 1 (OMIM:224690)
- ACP5: Spondyloenchondrodysplasia with immune dysregulation (OMIM:607944, 1/4)
- CLCN3: neurodevelopmental disorder with hypotonia and brain abnormalities (OMIM:619512, 1/9)
- FANCG: Fanconi anemia (ORPHA:84, occasional)
- TBX4: 17q23.1q23.2 microdeletion syndrome (ORPHA:261279, frequent)
- TGFB1: Camurati-Engelmann disease (ORPHA:1328, occasional)
- FANCB: Fanconi anemia (ORPHA:84, occasional)
- TOPORS: Orofaciodigital syndrome type 6 (ORPHA:2754, frequent)
- LBR: Pelger-Huet anomaly (OMIM:169400, 2/2); regressive spondylometaphyseal dysplasia (OMIM:618019, 1/2)
- MOCS1: sulfite oxidase deficiency due to molybdenum cofactor deficiency type A (OMIM:252150)
- EDARADD: ectodermal dysplasia 10B, hypohidrotic/hair/tooth type, autosomal recessive (OMIM:224900)
- SNX14: Intellectual disability-coarse face-macrocephaly-cerebellar hypotrophy syndrome (ORPHA:397709, frequent)
- GNB2: neurodevelopmental disorder with hypotonia and dysmorphic facies (OMIM:619503, 1/1)
- EDAR: ectodermal dysplasia 10B, hypohidrotic/hair/tooth type, autosomal recessive (OMIM:224900)
- FLNA: otopalatodigital syndrome type 2 (OMIM:304120); Melnick-Needles syndrome (ORPHA:2484, frequent); otopalatodigital syndrome type 1 (OMIM:311300)
- FANCL: Fanconi anemia (ORPHA:84, occasional)
- IKBKG: ectodermal dysplasia and immunodeficiency 1 (OMIM:300291, 2/2)
- GRB10: Silver-Russell syndrome due to maternal uniparental disomy of chromosome 7 (ORPHA:96182, occasional)
- COL1A2: osteogenesis imperfecta type 3 (OMIM:259420); Arthrochalasia Ehlers-Danlos syndrome (ORPHA:1899, frequent)
- SCN4A: congenital myopathy 22A, classic (OMIM:620351, 1/5); congenital myopathy 22B (OMIM:620369, 3/10)
- JAG1: Alagille syndrome due to a JAG1 point mutation (OMIM:118450, 1/1)
- PIGG: Wolf-Hirschhorn syndrome (ORPHA:280, very frequent)
- ATP6V0A2: autosomal recessive cutis laxa type 2A (OMIM:219200)
- AIP: Acromegaly (ORPHA:963, frequent); Pituitary gigantism (ORPHA:99725, very frequent)
- SMARCA2: blepharophimosis-impaired intellectual development syndrome (OMIM:619293, 7/14)
- CHD5: parenti-mignot neurodevelopmental syndrome (OMIM:619873, 2/16)
- ACAN: short stature and advanced bone age, with or without early-onset osteoarthritis and/or osteochondritis dissecans (OMIM:165800)
- CILK1: Cranioectodermal dysplasia 6 (OMIM:621337, 3/3)
- PTDSS1: Lenz-Majewski hyperostotic dwarfism (OMIM:151050)
- TBC1D7: Isolated megalencephaly (ORPHA:2477, very frequent)
- GK: inborn glycerol kinase deficiency (OMIM:307030)
- TBX15: pelviscapular dysplasia (OMIM:260660, 2/2); Pelviscapular dysplasia (ORPHA:93333, frequent)
- RERE: 1p36 deletion syndrome (ORPHA:1606, occasional); RERE-related neurodevelopmental syndrome (ORPHA:494344, occasional); neurodevelopmental disorder with or without anomalies of the brain, eye, or heart (OMIM:616975, 2/10)
- TMEM231: Orofaciodigital syndrome type 6 (ORPHA:2754, frequent)
- NSD2 (nuclear receptor binding SET domain protein 2): Wolf-Hirschhorn syndrome (ORPHA:280, very frequent)
- SALL4: IVIC syndrome (OMIM:147750, 5/26)
- KIAA0753: Joubert syndrome 38 (OMIM:619476, 1/2); short-rib thoracic dysplasia 21 without polydactyly (OMIM:619479, 3/4); Orofaciodigital syndrome type 6 (ORPHA:2754, frequent)
- DDX6: intellectual developmental disorder with impaired language and dysmorphic facies (OMIM:618653, 1/4)
- CYP27B1: vitamin D-dependent rickets, type 1A (OMIM:264700); Hypocalcemic vitamin D-dependent rickets (ORPHA:289157, frequent)
- HNRNPU: 1q44 microdeletion syndrome (ORPHA:238769, occasional)
- SIN3A: chromosome 15q24 deletion syndrome (OMIM:613406, 1/11)
- GATAD2B: Severe intellectual disability-poor language-strabismus-grimacing face-long fingers syndrome (ORPHA:363686, occasional)
- POU1F1: pituitary hormone deficiency, combined, 1 (OMIM:613038)
- EPB41L1: intellectual disability, autosomal dominant 11 (OMIM:614257, 5/11)
- MPDZ: hydrocephalus, nonsyndromic, autosomal recessive 2 (OMIM:615219)
- BMPR1A: Juvenile polyposis of infancy (ORPHA:79076, occasional)
- AMER1: Osteopathia striata-cranial sclerosis syndrome (ORPHA:2780, frequent); osteopathia striata with cranial sclerosis (OMIM:300373)
- SPTB: Hereditary elliptocytosis (ORPHA:288, very rare)
- SLC3A1: Hypotonia-cystinuria syndrome (ORPHA:163690, frequent); 2p21 microdeletion syndrome (ORPHA:163693, very frequent)
- CPLANE1: Orofaciodigital syndrome type 6 (ORPHA:2754, frequent)
- CKAP2L: Filippi syndrome (ORPHA:3255, frequent)
- CDC42BPB: Chilton-Okur-Chung neurodevelopmental syndrome (OMIM:619841, 1/14)
- LEMD3: 12q14 microdeletion syndrome (ORPHA:94063, occasional)
- TBC1D24: DOORS syndrome (ORPHA:79500, occasional)
- SEC23A (SEC23 homolog A, COPII component): craniolenticulosutural dysplasia (OMIM:607812, 4/4); Craniolenticulosutural dysplasia (ORPHA:50814, very frequent)
- TONSL: spondyloepimetaphyseal dysplasia, sponastrime type (OMIM:271510); SPONASTRIME dysplasia (ORPHA:93357, occasional)
- LUZP1: 1p36 deletion syndrome (ORPHA:1606, occasional)
- MBD5: intellectual developmental disorder, autosomal dominant 1 (OMIM:156200)
- PIK3R2: megalencephaly-polymicrogyria-polydactyly-hydrocephalus syndrome 1 (OMIM:603387)
- PRKCZ: 1p36 deletion syndrome (ORPHA:1606, occasional)
- GJA5: chromosome 1q21.1 deletion syndrome (OMIM:612474)
- IGF2: Silver-Russell syndrome 3 (OMIM:616489, 3/4); Silver-Russell Syndrome 1 (OMIM:180860); Silver-Russell syndrome due to a point mutation (ORPHA:397590, occasional)
- CBL: CBL-related disorder (OMIM:613563)
- KDM5A: El Hayek-Chahrour neurodevelopmental disorder (OMIM:620820, 1/9)
- SMC5 (structural maintenance of chromosomes 5): Atelis syndrome 2 (OMIM:620185, 1/4)
